aniridia 1
Xenopus tropicalis, Alliance of Genome Resources disease annotations

An aniridia that has material basis in heterozygous mutation in the PAX6 gene on chromosome 11p13. Additional ocular anomalies are also common.

Identifier: DOID:0070532
Synonyms: AN1; cataracts, congenital, with late-onset corneal dystrophy
Parent terms: is a autosomal dominant disease; is a aniridia; is a corneal dystrophy; is a cataract
Evidence codes: IEA electronic annotation

Associated genes (1):
- pax6 (paired box 6): implicated via orthology, IEA based on PAX6 (Hsa), Pax6 (Mmu)
